Organism: Xenopus laevis
Source: Alliance of Genome Resources disease annotations
Evidence codes: IEA electronic annotation

Associated genes (2):
- fgf14.L (fibroblast growth factor 14 L homeolog): implicated via orthology, IEA based on FGF14 (Hsa)
- fgf14.S (fibroblast growth factor 14 S homeolog): implicated via orthology, IEA based on FGF14 (Hsa)

Disease: spinocerebellar ataxia 27A
An autosomal dominant cerebellar ataxia that is characterized by general cerebellar dysfunction manifest as gait disturbances, ataxia, tremor, dysarthria, and gaze-evoked nystagmus and has material basis in heterozygous mutation in the FGF14 gene on chromosome 13q33. Some patients have heterozygous deletions of chromosome 13q33 affecting the FGF14 and ITGBL1 genes, which may thus be considered a contiguous gene deletion syndrome.
Identifier: DOID:0050976
Synonyms: autosomal dominant cerebellar ataxia, FGF14-related; congenital nystagmus 4; congenital nystagmus 4, autosomal dominant; NYS4; SCA27A; spinocerebellar ataxia type 27
Parent terms: is a autosomal dominant cerebellar ataxia; is a congenital nystagmus
